DIMERCAPROL
Homo sapiens, DSigDB

Evidence: PubChem bioassay activity

Targets (3):
- AR (androgen receptor): AR Potency (uM) 28.7255 uM
- NR3C1 (nuclear receptor subfamily 3 group C member 1)
- TDP1 (tyrosyl-DNA phosphodiesterase 1): Potency 16.7889 uM
